# Ca2+

Organism: Homo sapiens
Source: Harmonizome dataset Guide to Pharmacology Chemical Ligands of Receptors
Set type: ligand (chemical)
Association: receptor-ligand (chemical) associations by expert curation
Measurement: association by literature curation

Genes (41):
- KCNN2 (potassium calcium-activated channel subfamily N member 2)
- GJB4 (gap junction protein beta 4)
- GJB5 (gap junction protein beta 5)
- TRPM6 (transient receptor potential cation channel subfamily M member 6)
- GJA9 (gap junction protein alpha 9)
- GJC3 (gap junction protein gamma 3)
- TRPM2 (transient receptor potential cation channel subfamily M member 2)
- KCNT1 (potassium sodium-activated channel subfamily T member 1)
- GJA8 (gap junction protein alpha 8)
- GJB6 (gap junction protein beta 6)
- ITPR2 (inositol 1,4,5-trisphosphate receptor type 2)
- PKD2 (polycystin 2, transient receptor potential cation channel)
- GJE1 (gap junction protein epsilon 1)
- GJC2 (gap junction protein gamma 2)
- PKD2L1 (polycystin 2 like 1, transient receptor potential cation channel)
- GJA1 (gap junction protein alpha 1)
- GJD2 (gap junction protein delta 2)
- GJA10 (gap junction protein alpha 10)
- GJB7 (gap junction protein beta 7)
- ANO1 (anoctamin 1)
- GJA3 (gap junction protein alpha 3)
- KCNN4 (potassium calcium-activated channel subfamily N member 4)
- RYR3 (ryanodine receptor 3)
- RYR1 (ryanodine receptor 1)
- GJB1 (gap junction protein beta 1)
- TRPC5 (transient receptor potential cation channel subfamily C member 5)
- GJA4 (gap junction protein alpha 4)
- GJC1 (gap junction protein gamma 1)
- GJB2 (gap junction protein beta 2)
- GJD4 (gap junction protein delta 4)
- TRPM4 (transient receptor potential cation channel subfamily M member 4)
- ITPR1 (inositol 1,4,5-trisphosphate receptor type 1)
- RYR2 (ryanodine receptor 2)
- GJD3 (gap junction protein delta 3)
- TRPM5 (transient receptor potential cation channel subfamily M member 5)
- KCNN3 (potassium calcium-activated channel subfamily N member 3)
- CASR (calcium sensing receptor)
- ITPR3 (inositol 1,4,5-trisphosphate receptor type 3)
- GJB3 (gap junction protein beta 3)
- KCNN1 (potassium calcium-activated channel subfamily N member 1)
- GJA5 (gap junction protein alpha 5)

Link: http://www.guidetopharmacology.org/GRAC/LigandDisplayForward?ligandId=707
